Organism: Homo sapiens
Source: Harmonizome dataset HMDB Metabolites of Enzymes
Set type: metabolite
Association: protein-metabolite associations by manual literature curation
Measurement: association by literature curation

Genes (30):
- P4HB (prolyl 4-hydroxylase subunit beta)
- LPL (lipoprotein lipase)
- CEL (carboxyl ester lipase)
- PNLIPRP3 (pancreatic lipase related protein 3)
- DGAT1 (diacylglycerol O-acyltransferase 1)
- DGAT2 (diacylglycerol O-acyltransferase 2)
- MTTP (microsomal triglyceride transfer protein)
- PLIN4 (perilipin 4)
- MGLL (monoglyceride lipase)
- LIPG (lipase G, endothelial type)
- PNPLA4 (patatin like domain 4, phospholipase and triacylglycerol lipase)
- CPT1B (carnitine palmitoyltransferase 1B)
- GPAT3 (glycerol-3-phosphate acyltransferase 3)
- LIPE (lipase E, hormone sensitive type)
- MOGAT3 (monoacylglycerol O-acyltransferase 3)
- PNPLA2 (patatin like domain 2, triacylglycerol lipase)
- CPT1A (carnitine palmitoyltransferase 1A)
- APOC2 (apolipoprotein C2)
- PLB1 (phospholipase B1)
- MOGAT2 (monoacylglycerol O-acyltransferase 2)
- PNLIP (pancreatic lipase)
- LIPC (lipase C, hepatic type)
- CPT2 (carnitine palmitoyltransferase 2)
- CES1 (carboxylesterase 1)
- PNLIPRP2 (pancreatic lipase related protein 2 (gene/pseudogene))
- PNLIPRP1 (pancreatic lipase related protein 1)
- MOGAT1 (monoacylglycerol O-acyltransferase 1)
- LIPF (lipase F, gastric type)
- PNPLA3 (patatin like domain 3, 1-acylglycerol-3-phosphate O-acyltransferase)
- LIPA (lipase A, lysosomal acid type)

Gene list: TG(18:0/20:0/20:0)[iso3]
Link: http://www.hmdb.ca/metabolites/HMDB05399
